# Carcinomatosis of peritoneal cavity

Organism: Homo sapiens
Source: DisGeNET, curated associations
Class: Neoplastic Process

Associated genes (10):
- CTNNB1 (catenin beta 1): score 0.31; CTD; 1 papers
- CALB2 (calbindin 2): score 0.30; CTD; 1 papers
- MLANA (melan-A): score 0.30; CTD; 1 papers
- MCAM (melanoma cell adhesion molecule): score 0.30; CTD; 2 papers
- MUC1 (mucin 1, cell surface associated): score 0.30; CTD; 1 papers
- SLC2A1 (solute carrier family 2 member 1): score 0.30; CTD; 1 papers
- VIM (vimentin): score 0.30; CTD; 1 papers
- WT1 (WT1 transcription factor): score 0.30; CTD; 1 papers
- PDPN (podoplanin): score 0.30; CTD; 1 papers
- IGF2BP3 (insulin like growth factor 2 mRNA binding protein 3): score 0.30; CTD; 1 papers

UMLS: C0346990
